Gene list: Fetal Development-L2-Lung-Mesothelial Cells
Species: Homo sapiens
Database: Enrichr library Azimuth 2023
Set type: marker genes of a cell type
Resource: https://azimuth.hubmapconsortium.org/

Genes (9):
- ALDH1A2 (aldehyde dehydrogenase 1 family member A2)
- C3 (complement C3)
- ELN (elastin)
- LINC00842 (long independently transcribed non-coding RNA 842)
- MALAT1 (metastasis associated lung adenocarcinoma transcript 1)
- PTPRQ (protein tyrosine phosphatase receptor type Q)
- SBSPON (somatomedin B and thrombospondin type 1 domain containing)
- SYNE1 (spectrin repeat containing nuclear envelope protein 1)
- TMTC2 (transmembrane O-mannosyltransferase targeting cadherins 2)
